Disease: cryptosporidiosis
Species: Homo sapiens
Database: Rat Genome Database disease ontology annotations
Description: A coccidiosis that involves a parasitic protozoan infection of the intestine of humans and a wide range of animals caused by Cryptosporidium species, through contaminated water and food, The symptoms include watery diarrhea, dehydration, weight loss, abdominal pain, fever, nausea and vomiting. Cryptosporidium infections have also been found in other digestive tract organs, the lungs, and conjunctiva. Immunocompromised persons are at greater risk of developing the infection.
Identifier: DOID:1733
Synonyms: cryptosporidial gastroenteritis; cryptosporidioses; infection by Cryptosporidium; intestinal cryptosporidiosis
Parent terms: is a coccidiosis; is a Parasitic Intestinal Diseases; is a Protozoan Infections, Animal
Evidence codes: IAGP association of genotype and phenotype; ISO sequence orthology

Genes annotated directly (2):
- MBL2 (mannose binding lectin 2): susceptibility, IAGP PMID:19827946
- MIR21 (microRNA 21): ISO PMID:25838265
